migraine with aura
Xenopus laevis, Alliance of Genome Resources disease annotations

A migraine characterized by migraine headache which is preceded or accompanied by a transient focal neurological phenomenon.

Identifier: DOID:10024
Synonyms: acute onset aura migraine; basilar artery migraine; basilar migraine; basilar migraines; basilar type migraine; Classical Migraine
Parent terms: is a migraine
Child terms with annotated genes: familial hemiplegic migraine (6)
Evidence codes: IEA electronic annotation

Associated genes (12):
- atp1a2.L (ATPase, Na+/K+ transporting, alpha 2 polypeptide L homeolog): implicated via orthology, IEA based on ATP1A2 (Hsa)
- atp1a2.S (ATPase, Na+/K+ transporting, alpha 2 polypeptide S homeolog): implicated via orthology, IEA based on ATP1A2 (Hsa)
- cacna1a.L (calcium channel, voltage-dependent, P/Q type, alpha 1A subunit L homeolog): implicated via orthology, IEA based on CACNA1A (Hsa)
- cacna1a.S (calcium channel, voltage-dependent, P/Q type, alpha 1A subunit S homeolog): implicated via orthology, IEA based on CACNA1A (Hsa)
- dbh.L (dopamine beta-hydroxylase (dopamine beta-monooxygenase) L homeolog): implicated via orthology, IEA based on DBH (Hsa)
- dbh.S (dopamine beta-hydroxylase (dopamine beta-monooxygenase) S homeolog): implicated via orthology, IEA based on DBH (Hsa)
- drd2.L (dopamine receptor D2 L homeolog): implicated via orthology, IEA based on DRD2 (Hsa)
- drd2.S (dopamine receptor D2 S homeolog): implicated via orthology, IEA based on DRD2 (Hsa)
- mthfr.L (methylenetetrahydrofolate reductase (NAD(P)H) L homeolog): implicated via orthology, IEA based on MTHFR (Hsa)
- mthfr.S (methylenetetrahydrofolate reductase (NAD(P)H) S homeolog): implicated via orthology, IEA based on MTHFR (Hsa)
- trpv3.L (transient receptor potential cation channel, subfamily V, member 3 L homeolog): implicated via orthology, IEA based on TRPV3 (Hsa)
- trpv3.S (transient receptor potential cation channel, subfamily V, member 3 S homeolog): implicated via orthology, IEA based on TRPV3 (Hsa)

Further genes annotated to more specific terms (2):
- scn1a.S (sodium channel, voltage gated, type I alpha subunit S homeolog)
- scn1a.L (sodium channel, voltage gated, type I alpha subunit L homeolog)
